Organism: Mus musculus
Source: miEAA, GO Annotations indirect mature

microRNAs (64):
- mmu-miR-3085-3p
- mmu-miR-665-3p
- mmu-miR-30e-5p
- mmu-miR-3089-5p
- mmu-miR-1199-5p
- mmu-miR-181b-5p
- mmu-miR-203-3p
- mmu-miR-876-5p
- mmu-let-7i-5p
- mmu-miR-210-3p
- mmu-miR-698-3p
- mmu-miR-466o-3p
- mmu-miR-329-3p
- mmu-miR-150-5p
- mmu-miR-1b-5p
- mmu-miR-129-5p
- mmu-miR-717
- mmu-miR-1896
- mmu-miR-146a-5p
- mmu-miR-382-3p
- mmu-miR-451a
- mmu-miR-363-5p
- mmu-miR-3064-5p
- mmu-miR-124-3p
- mmu-miR-669b-5p
- mmu-let-7e-5p
- mmu-miR-466l-3p
- mmu-miR-33-3p
- mmu-miR-466c-3p
- mmu-miR-410-5p
- mmu-miR-1898
- mmu-miR-16-5p
- mmu-miR-1195
- mmu-miR-676-3p
- mmu-miR-155-5p
- mmu-miR-3082-5p
- mmu-miR-3097-3p
- mmu-miR-29b-1-5p
- mmu-miR-223-3p
- mmu-miR-466m-3p
- mmu-miR-335-3p
- mmu-miR-466b-3p
- mmu-miR-466q
- mmu-miR-692
- mmu-miR-759
- mmu-miR-142a-3p
- mmu-miR-27a-3p
- mmu-miR-151-5p
- mmu-miR-466p-3p
- mmu-miR-15a-5p
- mmu-miR-374c-5p
- mmu-miR-30a-5p
- mmu-miR-139-5p
- mmu-miR-125a-5p
- mmu-miR-22-3p
- mmu-let-7b-5p
- mmu-miR-31-5p
- mmu-miR-804
- mmu-miR-489-3p
- mmu-miR-5101
- mmu-miR-5135
- mmu-miR-362-3p
- mmu-miR-1903
- mmu-miR-98-5p

microRNA set: defense response to protozoan (GO:0042832)
